Organism: Rattus norvegicus
Source: Rat Genome Database disease ontology annotations
Evidence codes: ISO sequence orthology

Genes annotated directly (19):
- Mapt (microtubule-associated protein tau): ISO from ClinVar PMID:10514099 | susceptibility, ISO from OMIM
- Nr4a2 (nuclear receptor subfamily 4, group A, member 2): ISO from ClinVar PMID:15079038
- Gba1 (glucosylceramidase beta 1): ISO from ClinVar PMID:10079102; ISO from ClinVar PMID:8544197 | susceptibility, ISO from OMIM
- Tbp (TATA box binding protein): ISO from ClinVar PMID:24033266 | susceptibility, ISO from OMIM
- Park7 (Parkinsonism associated deglycase): ISO from ClinVar
- RT1-Da (RT1 class II, locus Da): ISO PMID:21791235
- Atxn3 (ataxin 3): ISO from OMIM; ISO from ClinVar PMID:25741868
- Dnajb6 (DnaJ heat shock protein family (Hsp40) member B6): ISO from ClinVar PMID:25741868
- Pink1 (PTEN induced kinase 1): ISO from ClinVar
- Gstp1 (glutathione S-transferase pi 1): susceptibility, ISO PMID:17250723
- Adh1c (alcohol dehydrogenase 1C (class I), gamma polypeptide): ISO from OMIM; ISO from ClinVar PMID:25741868
- Atxn2 (ataxin 2): ISO from ClinVar | susceptibility, ISO from OMIM
- Eif4g1 (eukaryotic translation initiation factor 4 gamma 1): ISO from OMIM; ISO from ClinVar PMID:22658323
- Lrrk2 (leucine-rich repeat kinase 2): ISO from ClinVar PMID:15541309
- Dnajc13 (DnaJ heat shock protein family (Hsp40) member C13): ISO from ClinVar PMID:25741868
- Podxl (podocalyxin-like): ISO from ClinVar PMID:26864383
- Gamt (guanidinoacetate N-methyltransferase): ISO from ClinVar PMID:19394250
- Vps35 (VPS35 retromer complex component): ISO from ClinVar
- Psap (prosaposin): ISO from OMIM; ISO from ClinVar PMID:1350885

Further genes annotated to more specific terms (5):
- Chchd2 (coiled-coil-helix-coiled-coil-helix domain containing 2)
- Chchd2l2 (coiled-coil-helix-coiled-coil-helix domain containing protein 2-like 2)
- Pla2g6 (phospholipase A2 group VI)
- Slc39a14 (solute carrier family 39 member 14)
- Snca (synuclein alpha)

Disease: late onset Parkinson's disease
A Parkinson's disease characterized by onset of motor symptoms typically after 60 years of age.
Identifier: DOID:0060892
Synonyms: late onset Parkinson disease; late onset Parkinson disease, hereditary; PD
Parent terms: is a Parkinson's disease
Child terms with annotated genes: Parkinson's disease 1 (1); Parkinson's disease 8 (1); Parkinson's disease 4 (1); Parkinson's disease 17 (1); Parkinson's disease 14 (2); Parkinson's disease 22 (2); Parkinson's disease 21 (1)
